microRNA set: UCAACAA
Species: Sus scrofa
Database: miEAA, miRBase Seed family mature

microRNAs (1):
- ssc-miR-545-3p
